Relations of Homo sapiens ACTL7A in curated interaction databases, through Pathway Commons

ACTL7A interacts with APP (BioGRID) [PMID 21832049]; BRD8 (BioGRID) [PMID 31753913]; CFTR (IntAct) [PMID 31324722]; ENAH (IntAct) [PMID 21278383]; PRKN (BioGRID) [PMID 35256949]; TES (BIND/IntAct/BioGRID/HPRD) [PMID 12571287, 12695497, 21278383].